Gene list: chronic fatigue syndrome
Species: Homo sapiens
Database: Harmonizome dataset DISEASES Text-mining Gene-Disease Association Evidence Scores
Description: A syndrome that involves prolonged and severe tiredness or weariness that is unrelated to exertion, is not relieved by rest and for a minimum of six months and is not directly caused by other conditions. (Human Disease Ontology, DOID_8544)
Set type: disease
Association: gene-disease associations from automated text-mining of biomedical literature
Measurement: association by text-mining

Genes (267):
RNASEL, CSHL1, LVRN, GRID2, HSF4, SLC1A6, XPR1, GRM1, CRH, ATP5MF, POMC, TOB1, WWOX, SLC17A6, NR3C1, FHIT, CBLN1, PDXP, IL1RAPL1, NTRK3, CD4, SPIDR, MGAM, MRPL23, SOCS7,
PDCD2, NHLH1, MACF1, ADCYAP1, NBEA, SMAD2, NPS, GOLGA6A, GOLGA6B, IMMP2L, CD79A, ANAPC11, HTR2A, AVP, NCAM1, IL1B, TSPAN3, RORA, ZC3HAV1, HTR3A, SLC25A40, VIPR2, CTPS1, TNF, EIF2B4,
BST2, SH3KBP1, PSMA3, EFS, IGF1, HTR1A, TGFB1, ATP6AP1, RPLP0, TOLLIP, FN1, IL6, POLR2G, SLC17A7, SESN1, GET3, LDHD, TSKU, RNASEH1, CTNNA3, HTR1E, GABPA, ATP5PF, CENPV, HTR4,
CD69, TPH2, COX5B, TIMP1, SOD2, HTR6, IL2, KPNB1, MAOA, VIP, DDX4, CAT, CFB, APOBEC3G, SP6, FNTA, NPR3, HTR7, SUGP1, COL3A1, GLUD2, CD19, C4A, VAC14, HTR3B,
DUT, SLC6A4, TLR4, HTR5A, ETV6, PTPRK, GABARAPL1, NOTCH1, IL1A, PEX16, SLC1A3, SCG2, PPIB, HTR2B, COMT, ABCD4, RNASEH2A, CRP, BMP2K, ARPP21, SULT2A1, SERPINA6, CNTNAP2, ZNF350, NLGN2,
PSMA4, ORM2, FCN1, TK2, ASIC3, RASSF3, FOSL2, HSPA2, MMP2, DNER, OAS2, ZNF423, P2RY1, COL1A1, GAD1, ITGAM, CCN2, ALB, GZMK, IFNA1, TERF1, HMCN1, SLC18A3, GZMA, SLC2A10,
RAD51B, AFDN, CD38, APOBEC3B, IGFBP3, TSPO, LRCH4, AK6, HERC2, F2, LMNB1, MMP1, AKT1, KHSRP, PPP1R12A, BLTP1, SYN1, PRKN, HNRNPDL, APEH, PKN1, CSF2, TRIM5, NPAS2, LRP1B,
SLC29A1, DGAT2, SLC1A7, AGAP2, HNRNPC, CD109, CD2BP2, LRP5, ABCE1, FBLN2, GJA1, CHRM1, AHRR, CTSC, ENTPD1, INS, INSIG1, MIR191, JUN, SPAG7, ELANE, THRSP, SLC29A2, PHF12, AMD1,
CNDP1, RAMP3, MIR10A, TOP3A, IL10, MAPK1, COIL, MMP9, TRPV2, HSPA4, RASSF5, IL17C, CD34, GPX5, ICAM1, DCPS, GPX4, P2RX4, WAPL, NCAN, PPARG, HSP90AA1, VGF, SERPINE1, GPX1,
PTCH2, GCH1, LPAR2, HOPX, RGMB, FBXO7, PTK2, BDNF, IGFBP1, YWHAZ, ATIC, NOS2, ADCY6, S100A1, WASF3, NTS, ADM, P2RY2, MMP16, PXN, NCF4, FRY, RAMP2, TF, NPPA,
GJC1, RAB3A, CCNG1, IL1R2, ACAP3, LYZ, KCNK2, CDKN1C, IGLV3-10, C5AR1, RAMP1, ACTA2, IL10RA, SEMG1, MAPK3, SLC45A2, PGK1
